KLF10 (KLF transcription factor 10)
Homo sapiens, ChEA3 tissue library, urinary

Content: genes co-expressed with the factor in samples of this tissue

Co-expressed genes (300):
HBEGF, CSRNP1, CCN1, MCL1, CXCL2, CCN2, ZFP36, CD83, BCL3, IER2, TRH, ANXA5, NFKBIA, CCL2, MYL12A, GADD45B, EMP3, PHC2, KLF6, NFKBIE, SERTAD1, FOSB, ARF4, PPP1R15A, CXCL8,
EGR2, AMOTL2, TNFRSF12A, NFIL3, EGR1, SBDS, ZYX, CREM, MAP1LC3B, LATS2, SPRY2, PTP4A1, H3-3B, DUSP1, RAC1, TNFRSF10D, SLC25A25, HAS1, CXCL3, UBE2J1, C12orf75, SNAI1, DNAJA1, YWHAH, SDC2,
MAP2K3, SDCBP, ALG2, FHL3, KDELR2, MYL12B, WWTR1, STK40, IER3, TRIB1, MEF2D, NR4A1, TOB2, TM4SF1, COTL1, CNN3, TEX30, FOSL1, EHD1, SOX9, TM2D2, CXCL1, NUAK2, CTD-2021K4.1, RELA,
GPR3, MSANTD3, EVA1A, CD63, EMC7, ATF3, MIDN, HAS2, TIMP2, PFN1, CLIC1, ARFGAP3, SERTAD3, ACVR1, CD300C, DNAJB9, FJX1, CLCF1, CRY1, UBAP1, BZW1, CAP2, PKIG, TXNDC11, CCDC92,
GNG5, CLDND1, ACTB, RPSAP52, TAMALIN, RALB, RSPO3, BIRC2, GOLGA7, PHLDA1, SOCS3, RRAGA, RELB, DIO3, ITPRIP, ICAM1, GCK, LMNA, DSTN, SERP1, NFKB2, DNAJB11, SGK1, RHOA, CAPN2,
ID3, PNMA1, RASSF1, OSM, TMEM248, USP12, CD300LB, CHRAC1, TPM3, PENK, JUND, TPM4, VIM, RETN, CEBPD, TMEM109, PPP2CB, GEM, C11orf68, EIF3J, NRBP1, IFITM3, PLD4, PLIN3, SYDE1,
PRKAR1A, KLF11, UBE2B, GNB1, SURF4, GNG12, MGLL, TUBB6, CFL1, LRRC38, ANAPC13, PPP1R11, JUNB, VPS26A, DLC1, SNX3, AXL, UFM1, SELENOS, HSPA5, RASA3, OPN3, RNF114, IL13RA1, RP11-217O12.1,
MYADM, TCIM, ARID5A, ARC, HERPUD1, CSGALNACT2, GOLT1B, SRGN, NECTIN2, RARA, GLIPR2, GOLPH3, SMS, BCL7B, FOS, SMOX, TSG101, PSMD2, NAB2, BCAR1, ADGRE5, RHEB, GNA12, YPEL5, PCDHB7,
CYB5R3, NGF, KCTD10, NLRP3, SLC39A1, PLEKHO2, PLAUR, ZBTB2, RSU1, SHISA3, P3H2, NR4A3, LRRC30, SH2B3, GOLM1, EIF1, AKAP12, BMERB1, CREB3, TULP3, UBE2V1, TCEAL9, PIM3, TEAD4, SH3BP4,
IGFBP6, MSN, RP11-113D6.9, DOK5, CFAP144P2, LAPTM4A, STX11, LDOC1, PDLIM4, HOXD1, TNFRSF1B, SGCB, CKAP2P1, STING1, RAB2A, PXDC1, RHOC, RAB32, SPHK1, CSRP1, CMTM3, RP11-281P11.1, RBM18, LITAF, GPR183,
RP11-680H20.1, DERL2, CCDC50, LRRC32, EMP1, KDM6B, SF3B4, CDV3, POMP, RHOB, STAT3, KRT18P13, IER3IP1, AC008984.7, MMP3, SSR2, CCDC102A, BHLHE40, CHMP1B, PDIA3, EIF5, CNRIP1, RFTN1, PEA15, PHLDA2,
ADORA2A, TERF2IP, TUBA1A, RP11-864G5.1, CYTH3, PLPBP, CCL7, NUBP1, OSTC, ELK3, SOCS1, COMMD7, PER1, ERF, FGFR1, STARD3NL, SORBS3, DNAJC25, SLC35D2, SCAMP3, ID4, SGCE, ATOSB, CBFB, PLK2
